GO term: endoplasmic reticulum-autophagosome adaptor activity
Species: Gallus gallus
Database: Gene Ontology annotations
Description: The binding activity of a molecule that brings together an ER membrane and an autophagosome membrane during reticulophagy.
Identifier: GO:0140506
Synonyms: autophagosome-endoplasmic reticulum anchor; autophagosome-ER anchor; ER- autophagosome anchor
Parent terms: is a autophagosome-membrane adaptor activity; is a endoplasmic reticulum-organelle membrane tether activity
Aspect: molecular function
Evidence codes: IBA biological aspect of ancestor; IEA electronic annotation

Genes annotated directly (3):
- RETREG2 (reticulophagy regulator family member 2): enables, IBA
- BNIP3 (BCL2 interacting protein 3): enables, IEA
- RETREG1 (reticulophagy regulator 1): enables, IEA
